Organism: Homo sapiens
Source: Enrichr library Cancer Cell Line Encyclopedia
Set type: genes highly expressed in a cancer cell line relative to other lines
Resource: https://portals.broadinstitute.org/ccle/home

Genes (569):
MARCHF1, MARCHF11, ABCA5, ABCC9, ACSL6, ACTL6B, ACTL7B, ACTR5, ADAD1, ADAM11, ADAMTS14, ADGRB2, ADGRF5, ADGRL3, ADRA1A, ADRA2A, AFDN-DT, AGO1, AGO3, AGO4, AIRIM, AKAIN1, AKIRIN1, AKNAD1, ALX3,
AMPH, ANKEF1, ANKFN1, ANKS1B, ANO5, ARHGAP36, ARK2C, ASGR1, ASIC2, ASXL3, ATF5, ATG9B, ATOH1, ATOH7, ATP2B2, ATP2B3, ATP4A, ATRNL1, BEND7, BEST4, BHLHE22, BMX, BRINP1, BRINP2, C11orf87,
C14orf132, C14orf93, C15orf61, C20orf204, C22orf31, C3orf70, CA10, CA9, CACNA1A, CACNA1B, CACNA2D2, CACNB2, CACNG2, CADM2, CALN1, CAV3, CBLN1, CBLN4, CCDC148, CCDC158, CCDC177, CCDC178, CCDC181, CCDC3, CCDC83,
CCKBR, CCM2L, CD8B, CDH22, CDH23, CDH7, CDKN1C, CELF4, CELF5, CEP126, CEP85L, CFAP206, CFAP210, CFAP299, CFAP43, CFAP57, CFAP61, CFAP91, CFAP96, CGA, CHGB, CHL1, CHRNA1, CHRNA10, CHRNA3,
CHST9, CIB2, CIMIP2C, CLRN1, CLSPN, CLUL1, CLXN, CNGA3, CNKSR2, CNMD, CNPY1, CNR1, CNTN2, CNTN3, CNTNAP2, CNTNAP5, COL21A1, COL22A1, COL9A2, COLCA1, CRABP1, CRIP3, CRLF1, CRTAC1, CRYBA2,
CSMD2, CTNND2, CUX2, CYP27C1, CYP46A1, CYS1, DACH1, DACH2, DACT1, DAPL1, DBIL5P, DCDC1, DCLK3, DDHD1, DDIT4L, DGKG, DHRS7C, DLK2, DMRT1, DNAJC27, DNALI1, DNM3, DOK6, DPP10, DRC11,
DSCAM, DUSP26, DUSP8, DYDC1, DYNLRB2, ECRG4, EDN2, EFCAB6, EFHC2, EGFEM1P, EGFL6, ELAVL1, ELMOD1, EMILIN3, ENHO, EPHA10, EPHA7, ERC2, ERC2-IT1, ERICH3, ESRRG, ESYT3, EXO5, EYA1, F13A1,
FAM161B, FAM184B, FBLL1, FBN3, FBXO15, FGF12, FGF21, FGGY, FLJ22184, FLJ33996, FLRT1, FNDC5, FOXE3, FRMD1, FSIP2, FZD8, FZD9, GABRB2, GALNT13, GALNT16, GALNT17, GDAP1L1, GLB1L3, GLDN, GNAO1,
GNAZ, GNG8, GNL2, GPC3, GPR26, GPR4, GPR88, GPRASP1, GPSM2, GRIA2, GRIN2A, GRP, GRPEL2, GUCY1A2, HAND2-AS1, HAPLN4, HCN1, HES6, HIF3A, HMGCLL1, HPCA, HS3ST2, HS3ST4, HS3ST5, HSD11B2,
HTR5A, IFT70A, IGSF1, IGSF10, INO80D, INSC, INSM1, INSYN2A, IQCC, IQCH, IQUB, IRX1, IRX2, KALRN, KANK4, KCNB1, KCNC1, KCND2, KCNH6, KCNH7, KCNK3, KCNMB2, KCNN2, KCNS2, KDM6B,
KHDRBS2, KIAA0319, KIF19, KLHL27, KLHL32, KLHL34, KLHL8, KRT20, KRT33B, KSR2, L1TD1, L3MBTL4, LDB3, LHFPL3, LHFPL4, LHFPL5, LHX3, LINC01122, LINC01550, LINC01558, LINC01561, LINGO2, LMO1, LMOD2, LOC100128590,
LOC100505905, LOC100506075, LOC100506082, LOC100506126, LOC100506343, LOC100506387, LOC100506409, LOC100506798, LOC100506858, LOC100507353, LOC100507603, LOC100652824, LOC100652954, LOC147670, LOC282997, LOC283143, LOC283588, LOC283731, LOC285084, LOC338651, LOC375196, LOC386597, LOC388780, LOC389023, LOC441179,
LOC641365, LOC645321, LOC91948, LOH12CR2, LONRF2, LPL, LRFN5, LRGUK, LRRC10B, LRRC36, LRRC37B, LRRC73, LRRC8C-DT, LRTM2, LSAMP, LY6H, M1, MAB21L1, MAP6D1, MDH1B, MEX3A, MFAP4, MGC16703, MGC2889, MIAT,
MICAL2, MKX, MPPED2, MRAP2, MREG, MT3, MTF1, MTMR9LP, MYCL, MYO15A, MYO3A, MYO3B, NAPB, NCAN, NEB, NEBL, NEFL, NELL1, NEUROD1, NEUROD2, NEUROD6, NEXMIF, NHLH1, NHSL1, NIM1K,
NKAIN2, NKAIN3, NMBR, NNAT, NOD2, NPB, NPTX2, NPY, NRG3, NRSN1, NRXN1, NRXN2, NRXN3, NT5DC3, NTNG1, NTRK3, NWD2, NYAP2, ODAD2, OLFM3, OLIG1, OPCML, OPRK1, OTOGL, OTULINL,
PAK3, PALM, PAQR9, PCDH8, PCDHA2, PCDHA9, PCP4, PDE1A, PDZD2, PDZRN4, PEX5L, PGAM2, PGF, PGM2L1, PHAF1, PHF21B, PIEZO2, PIK3CA, PJVK, PKIB, PLAAT1, PLIN5, PLPPR1, POPDC1-AS1, POU2AF3,
POU3F1, POU4F1, POU4F2, POU4F3, POU6F2, PPFIA2, PPFIA4, PPP1R17, PRR18, PRSS58, PTPRT, RAMP2, RASD2, RASL10A, RASL11B, RBBP4, RBFOX1, RBFOX3, RBM20, RELN, RHBDL3, RIBC2, RIMBP2, RIMKLA, RIMS1,
RIMS2, RIMS3, RIPPLY3, RLF, RNF32, RNF32-DT, RPH3A, RPRM, RPRML, RTN1, RUNDC3A, RUNX1T1, RYR2, RYR3, SALL3, SCG3, SCGB2A1, SCMH1, SCN3B, SCN4B, SDK1, SEMA5B, SEZ6, SEZ6L, SF3A3,
SGCG, SH3GL2, SH3PXD2A, SHD, SHE, SHISA8, SHISAL1, SHOX2, SIX1, SLC14A1, SLC17A6, SLC25A27, SLC26A10P, SLC32A1, SLC4A5, SLC5A12, SLC7A14, SLC8A2, SLCO1A2, SLCO4C1, SLCO6A1, SLITRK1, SLITRK4, SLN, SMIM8,
SMPX, SMTNL2, SNAP25, SNAP91, SNTG2, SOWAHA, SPAG6, SPATA42, SPDYA, SPEF2, SPICE1, SPMIP5, SPMIP6, SPSB4, SRPK3, SRRM4, SSH2, SSTR2, SSUH2, ST8SIA3, STK32A, STMN2, STOX1, STXBP5L, SUCO,
SVBP, SVOP, SYN3, SYNDIG1L, SYT6, SYT9, TAC3, TAFA4, TAGLN3, TAL2, TCEAL2, TCERG1L, TCHH, TDRD10, TEKT2, TESK2, TEX14, THBS4, THSD7B, TIPE1, TJAP1, TMEM121B, TMEM132D, TMEM132E, TMEM151B,
TMEM266, TMEM74, TMEM74B, TMPRSS3, TRIM36, TRIM62, TRIT1, TRMT9B, TSPAN18, UNC80, USH2A, USP37, USP42, UTP11, VASH2, VPS37D, VPS53, WBP2NL, WDR72, WIPF3, WNK3, XCL1, XK, XKR4, XKR6,
YPEL1, YRDC, ZBBX, ZBTB18, ZBTB8B, ZFP42, ZFP69, ZFP69B, ZMAT4, ZNF135, ZNF287, ZNF334, ZNF385A, ZNF385B, ZNF536, ZNF554, ZNF684, ZPBP, ZXDC

Set: CORL24 LUNG
